GSK1292139B
Homo sapiens, Probes & Drugs

Targets (13):
- PAK4 (p21 (RAC1) activated kinase 4): inhibitor; biochemical pActivity 6.11
- SYK (spleen associated tyrosine kinase): inhibitor; biochemical pActivity 5.82
- KCNH2 (potassium voltage-gated channel subfamily H member 2): cellular pActivity 5.7
- AAK1 (AP2 associated kinase 1): inhibitor; biochemical pActivity 6.79
- ZAP70 (zeta chain of T cell receptor associated protein kinase 70): biochemical pActivity 5.3; cellular pActivity 5.28
- NUAK1 (NUAK family kinase 1): inhibitor; biochemical pActivity 6.21
- PRKD2 (protein kinase D2): inhibitor; biochemical pActivity 5.9
- MAP4K2 (mitogen-activated protein kinase kinase kinase kinase 2): inhibitor; biochemical pActivity 5.96
- SIK2 (salt inducible kinase 2): inhibitor; biochemical pActivity 6.03
- TNIK (TRAF2 and NCK interacting kinase): inhibitor; biochemical pActivity 5.94
- PRKCA (protein kinase C alpha): inhibitor; biochemical pActivity 5.96
- PRKD3 (protein kinase D3): inhibitor; biochemical pActivity 5.81
- AURKB (aurora kinase B): biochemical pActivity 5.9
